SMN-PolII-RHA complex
Homo sapiens, Harmonizome dataset CORUM Protein Complexes

Link: http://mips.helmholtz-muenchen.de/genre/proj/corum/complexdetails.html?id=1749
Set type: protein complex
Association: protein-protein complex associations from curated complexes
Measurement: association by literature curation

Genes (10):
DDX20 DHX9 GEMIN2 GEMIN4 GTF2B POLR2A SNRPB SNRPB2 SNRPN TBP
